# RNA polymerase core enzyme binding

Organism: Homo sapiens
Source: Harmonizome dataset GO Molecular Function Annotations 2023
Set type: molecular function
Association: gene-molecular function associations from curated gene annotations
Measurement: association by literature curation

Interacting selectively and non-covalently with an RNA polymerase core enzyme, containing a specific subunit composition defined as the core enzyme. (Gene Ontology, GO_0043175)

Genes (34):
AGO1, AGO2, CCAR2, CDC73, CTR9, DHX9, ELOF1, ELP2, ELP4, ERBB2, ERCC5, ESRRB, GTF2B, HNRNPU, MAF1, NCOA3, PCF11, PEX2, RECQL5, RPRD1A, RPRD1B, RPRD2, RRN3, RRN3P2, RTRAF,
SCAF8, SMYD2, SPTY2D1, SUPT4H1, URI1, UVSSA, WAC, WDR43, ZNF326

Link: http://amigo.geneontology.org/amigo/term/GO:0043175
